Organism: Homo sapiens
Source: Harmonizome dataset GO Biological Process Annotations 2025
Set type: biological process
Association: gene-biological process associations from curated gene annotations
Measurement: association by literature curation

Genes (82):
- NDUFB7 (NADH:ubiquinone oxidoreductase subunit B7)
- UQCRC2 (ubiquinol-cytochrome c reductase core protein 2)
- SDHAF4 (succinate dehydrogenase complex assembly factor 4)
- MTFR2 (mitochondrial fission regulator 2)
- DLST (dihydrolipoamide S-succinyltransferase)
- NDUFS4 (NADH:ubiquinone oxidoreductase subunit S4)
- NDUFA3 (NADH:ubiquinone oxidoreductase subunit A3)
- NDUFA5 (NADH:ubiquinone oxidoreductase subunit A5)
- NDUFS7 (NADH:ubiquinone oxidoreductase core subunit S7)
- UQCRC1 (ubiquinol-cytochrome c reductase core protein 1)
- SDHC (succinate dehydrogenase complex subunit C)
- DLAT (dihydrolipoamide S-acetyltransferase)
- NDUFS1 (NADH:ubiquinone oxidoreductase core subunit S1)
- PCDHGA5 (protocadherin gamma subfamily A, 5)
- NDUFA13 (NADH:ubiquinone oxidoreductase subunit A13)
- NIPSNAP2 (nipsnap homolog 2)
- NDUFB4 (NADH:ubiquinone oxidoreductase subunit B4)
- BLOC1S1 (biogenesis of lysosomal organelles complex 1 subunit 1)
- NDUFV1 (NADH:ubiquinone oxidoreductase core subunit V1)
- NDUFAB1 (NADH:ubiquinone oxidoreductase subunit AB1)
- MDH1B (malate dehydrogenase 1B)
- NDUFB8 (NADH:ubiquinone oxidoreductase subunit B8)
- IDH3B (isocitrate dehydrogenase (NAD(+)) 3 non-catalytic subunit beta)
- SURF1 (SURF1 cytochrome c oxidase assembly factor)
- CSKMT (citrate synthase lysine methyltransferase)
- NDUFS2 (NADH:ubiquinone oxidoreductase core subunit S2)
- CS (citrate synthase)
- MDH1 (malate dehydrogenase 1)
- NNT (nicotinamide nucleotide transhydrogenase)
- NDUFS5 (NADH:ubiquinone oxidoreductase subunit S5)
- ATP5F1D (ATP synthase F1 subunit delta)
- NDUFB5 (NADH:ubiquinone oxidoreductase subunit B5)
- NDUFB2 (NADH:ubiquinone oxidoreductase subunit B2)
- NDUFS3 (NADH:ubiquinone oxidoreductase core subunit S3)
- NDUFB1 (NADH:ubiquinone oxidoreductase subunit B1)
- NDUFA1 (NADH:ubiquinone oxidoreductase subunit A1)
- SDHD (succinate dehydrogenase complex subunit D)
- NDUFC1 (NADH:ubiquinone oxidoreductase subunit C1)
- SIRT3 (sirtuin 3)
- NDUFA10 (NADH:ubiquinone oxidoreductase subunit A10)
- NDUFS6 (NADH:ubiquinone oxidoreductase subunit S6)
- NDUFV3 (NADH:ubiquinone oxidoreductase subunit V3)
- SUCLG2 (succinate-CoA ligase GDP-forming subunit beta)
- SLC25A14 (solute carrier family 25 member 14)
- UQCRB (ubiquinol-cytochrome c reductase binding protein)
- ATP5F1C (ATP synthase F1 subunit gamma)
- NDUFA6 (NADH:ubiquinone oxidoreductase subunit A6)
- NDUFB6 (NADH:ubiquinone oxidoreductase subunit B6)
- MFN2 (mitofusin 2)
- ACO2 (aconitase 2)
- C2orf69 (chromosome 2 open reading frame 69)
- NDUFA8 (NADH:ubiquinone oxidoreductase subunit A8)
- NDUFB3 (NADH:ubiquinone oxidoreductase subunit B3)
- CHCHD10 (coiled-coil-helix-coiled-coil-helix domain containing 10)
- NDUFB10 (NADH:ubiquinone oxidoreductase subunit B10)
- LDLR (low density lipoprotein receptor)
- NDUFC2 (NADH:ubiquinone oxidoreductase subunit C2)
- SDHA (succinate dehydrogenase complex flavoprotein subunit A)
- SDHAF2 (succinate dehydrogenase complex assembly factor 2)
- SUCLA2 (succinate-CoA ligase ADP-forming subunit beta)
- MTFR1L (mitochondrial fission regulator 1 like)
- IDH3G (isocitrate dehydrogenase (NAD(+)) 3 non-catalytic subunit gamma)
- OGDH (oxoglutarate dehydrogenase)
- IDH3A (isocitrate dehydrogenase (NAD(+)) 3 catalytic subunit alpha)
- NDUFB11 (NADH:ubiquinone oxidoreductase subunit B11)
- SDHB (succinate dehydrogenase complex iron sulfur subunit B)
- UQCRH (ubiquinol-cytochrome c reductase hinge protein)
- NDUFA12 (NADH:ubiquinone oxidoreductase subunit A12)
- MDH2 (malate dehydrogenase 2)
- OXA1L (OXA1L mitochondrial inner membrane insertase)
- MTFR1 (mitochondrial fission regulator 1)
- NDUFB9 (NADH:ubiquinone oxidoreductase subunit B9)
- NDUFA2 (NADH:ubiquinone oxidoreductase subunit A2)
- NDUFS8 (NADH:ubiquinone oxidoreductase core subunit S8)
- NDUFA11 (NADH:ubiquinone oxidoreductase subunit A11)
- NDUFA9 (NADH:ubiquinone oxidoreductase subunit A9)
- OGDHL (oxoglutarate dehydrogenase L)
- KGD4 (alpha-ketoglutarate dehydrogenase subunit 4)
- NDUFA7 (NADH:ubiquinone oxidoreductase subunit A7)
- NDUFV2 (NADH:ubiquinone oxidoreductase core subunit V2)
- SUCLG1 (succinate-CoA ligase GDP/ADP-forming subunit alpha)
- SLC25A51 (solute carrier family 25 member 51)

Set: aerobic respiration
The enzymatic release of energy from inorganic and organic compounds (especially carbohydrates and fats) which requires oxygen as the terminal electron acceptor. (Gene Ontology, GO_0009060)
Link: http://amigo.geneontology.org/amigo/term/GO:0009060
